Organism: Homo sapiens
Source: Harmonizome dataset Allen Brain Atlas Adult Human Brain Tissue Gene Expression Profiles (part 1 of 2)
Set type: tissue
Association: gene-tissue associations by differential expression of gene across tissues
Measurement: gene expression by microarray

High expression (2923):
TRIR, ATP8B2, BDKRB1, ESYT3, PGBD1, ARAP3, DNASE1L2, INTS6L, SMARCB1, CLEC4G, ELP1, ZNF202, CHRNA6, ECHDC2, SPTBN5, RRM2, LCMT2, SGCA, COLQ, CLCNKA, MAN1B1, POLR2D, AMMECR1L, SFTPA1, WFDC1,
SCX, BMP4, SULT1A2, ENO3, LOC100133131, DOT1L, SEC14L1, FGFRL1, ANGPTL7, INTS4P1, RALGPS1, SLC29A2, UPP1, PDLIM3, CLEC16A, BDKRB2, LOC253842, QRICH2, GPR27, POM121L1P, ZNF322, LOC442572, CHRNB3, LINC00900, POLR1E,
PCGF2, CALHM1, ZNF561, SLC2A11, ZNF134, DOP1B, TRIM67, C1QTNF3, BLM, HDHD5-AS1, CLP1, SRGAP2C, SLC9A3-OT1, DSCR10, IGLL3P, TRIM32, CCNJ, BAK1, F2, RSKR, SSPOP, LRRC47, FAM117A, PDZK1, GCK,
KRT34, CLK3, GRK5, KRT10, PCDHA9, BLOC1S4, CGGBP1, SMPDL3B, ADARB1, SIDT1, HEATR4, DRICH1, NIBAN3, ICMT, ABCA7, NAALADL1, CES3, TCEANC, ZNF320, SND1, VIT, GANAB, LOC729732, MLLT6, LOC284825,
CBS, HIRA, STK17A, UNK, SPRY2, RAB3IP, HNRNPA0, LCAT, LINC00265, PRDX3, SLC9A8, ITGA2B, LOC150776, NSUN5P1, DFFB, TRANK1, ILDR1, UBE2C, GLYAT, DNASE1, TBC1D3F, CHRNA10, ZNF747, MIRLET7BHG, ZNF212,
PCDHGA5, SLC25A53, MACF1, ARVCF, ATP4A, PAXIP1-DT, DPEP1, MPP3, BCAT2, ZNF274, DDX11, TIMP4, RNF222, TSTD2, FAM156A, MDK, AGAP9, ST20, ZNF397, KLHL31, FCRL6, ZNF490, SEC31B, PLAC8L1, GLIS1,
LGR6, KLC3, SLC38A10, LOC100506282, KDM6B, ZNF273, SLC7A5P2, IGF2BP2, AFMID, TRMT9B, TBC1D3P5, ATP2A3, IL11RA, DHX32, ORAI2, GPR68, NISCH, APBB3, TRIM11, TPT1-AS1, POLR1C, SNED1, MNAT1, LOC643085, COQ9,
MROH1, LOC100132705, MAVS, SLC25A41, TMEM237, UNG, TUT4, BCL2L15, PRCP, ZNF124, LGR4, NOAZFP, ALS2CL, BSDC1, LOC100133091, LINC00029, COLGALT1, PSMA2, SLC9D1, STAC3, ZNF692, KRTAP10-1, IGSF9B, OPLAH, PROCR,
ENTR1, SPDYE3, EXOSC2, TSPAN1, SYCE2, HDAC10, NPIPB15, PRSS30P, CATSPER2, INE1, PIGS, MIA, GFOD3P, NAT9, SLC4A5, WASF3, PDZD7, AGAP11, CD209, TMEM102, NSUN5, DENND5B, GGA2, CBR3, ALPL,
SPECC1L, KRT31, MLH1, CD164L2, CRIP3, ZSCAN23, TNFSF9, MAPKBP1, PCDHAC1, RPUSD2, LINC01000, FBXW10, SNAI2, CARS2, ZNF549, ZNF205-AS1, CDK2AP2, U2AF1, AP5B1, COQ10A, CAPN15, CA3, LOC644006, LOC100287049, OIP5-AS1,
CRTC1, GRM6, BTBD17, NGFR, NAA60, PRR11, KRT24, WHR1, LOC645937, BLMH, RBM14, ATP23, SLC46A2, FLYWCH1, DND1P1, ZNF76, RBM23, FGF17, PDC, GBA2, SCAND2P, SMTN, PCIF1, SDHA, TNRC6B,
SPON2, CIDEB, LOC114224, MTMR3, MPV17L, POMT1, PIGH, BIRC5, SH2B2, ALDH1A1, CICP26, PRCD, SLC35G2, CUX1, MDC1, REV3L, CTSF, GFPT2, ZNF562, PWARSN, TOB2, TLE2, TRIM7, SYT12, P3H4,
CPAP, MADCAM1, RECQL4, NAXD, VHLL, KRT19, SLC5A5, MUTYH, APMAP, SNRPN, LRRC74BNL, DMTF1, MRPL43, ZXDB, RPL5, NPRL2, ABCG4, LOC100130100, LAT, PABIR1, CCDC154, CCDC110, REPIN1, MOB3C, FGF20,
MEG3, SOCS1, WRAP73, SPATA20, TNNC1, CTAG1B, NUP155, SBK1, NXPH4, ALAS1, RFLNA, GGT7, PPP1R15B, SAMD14, GDF10, CSDC2, SUCLG1, NEMF, LAMC1, MORC2, DNA2, CLK2, CLSTN3, NFS1, BRPF1,
RAX2, ZNF587, RPL18AP3, NR2E3, GLIDR, RAB43, ADAMTS13, TIMM9, ZNF263, NXF1, PPP1R13L, VN1R1, CPT1B, ZNF473, STAG3L2, INTS4P2, SHROOM3, CCNA2, RNFT1, ZNF862, ZNG1E, CHSY1, S100A7, PDE9A, HCG4,
LAMB2P1, TMEM62, BEST3, ARF6, LOC100130357, SRRM2, LRRC38, LOC644135, EED, APBA3, MDGA1, NELFCD, INSM1, IGIP, NINL, DNMBP, NDRG4, CATSPERG, NFATC3, OR1F1, ESPN, NEUROG2, BAHCC1, ORM1, ABCD4,
TVP23C, DEPDC5, TRIM17, CCDC82, DNAH11, ZNF629, KAT8, TPTE2P1, SLC45A1, CLK4, SLC25A34, SSC5D, MIDEAS, LCE2C, LOC100130285, RPP14, IGLL1, CRAMP1, NBEAL2, SVEP1, PRG3, TNFRSF25, DHDDS, CDC42EP4, FLJ42627,
IP6K2, ZDHHC7, LINC01341, CTBP2P4, SPACA6, ZNF79, EPPK1, KASH5, PAPOLB, ZNF419, KRTAP20-2, CCDC73, MGA, STK17B, ZNF611, LRCH1, HPDL, TPCN1, ANKK1, LOC649305, MGC70870, ODF4, XKR8, ALKBH3, SH2B1,
IFFO2, RPUSD4, THAP1, PLXNA2, LOC440461, SELENOK, ZBED5, DVL2, LUC7L2, DCAF10, CPLX4, DTX2P1-UPK3BP1-PMS2P11, MASP2, FBXL5, LOC100286946, MACROD1, ZNF34, KLHL17, CAMK2N2, SEMA4C, FDXR, LOC646670, TRAPPC11, ALDH1A3, ZNF83,
ACAP1, ELL, LURAP1L, USP42, JAML, PAN2, WHAMM, ATN1, UNC50, CELA3A, XAGE3, SND1-IT1, IFITM10, SPAG5, ZNF347, ELP6, NDUFA10, NDST2, LOC441268, IPO5P1, CHTOP, DMPK, PPP1R3E, RCE1, NOC2L,
ATAD3B, TIGD6, RPL9, ZSCAN10, LOC728637, RADIL, FBXW4P1, H2BW2, LOC100128239, MST1P2, SHMT1, LINC01003, LIF, MYRFL, CCDC142, IRGC, DDX46, DIDO1, SEL1L3, TCAP, LINC00615, NREP, ZBTB39, GNB3, CES2,
ANKS6, ARHGEF10L, KRT33B, HSCB, STH, PRAC1, DNAJC4, ALDH1A2, C3orf62, ARIH2OS, MUS81, ATOSA, BNIPL, FBXL6, CPNE1, VARS2, LOC90834, STAT2, TMSB15A, UQCC4, CALN1, DSCC1, AARS2, KLHL29, CXCR2P1,
CUL7, ABCC5, PSMA1, FUS, DEDD, ALDOC, FARP2, ZNF836, P4HA3, RIPPLY2, CDC25B, MB21D2, OGFOD2, RAPGEF6, RNF183, OSGEPL1, XBP1, GNE, RPL17, ZNF596, LDLRAP1, DUSP10, PABPN1L, CIRBP, PPP1CC,
CDC26, ESPNL, CLHC1, C8orf76, TRIM55, CTBP2P5, NACA2, BAZ1B, GARNL3, ZNF550, MICU2, KHNYN, PSMD6, RBL1, MAMDC4, DND1P2, SMNDC1, AMBRA1, SLC66A1, TMEM129, KRTCAP3, LOC220729, SUN1, POLR3H, C18orf15,
TMCO6, FSCN3, POLG2, PAGR1, CYP2E1, VPS53, COG3, WSCD1, CAND1, PCDHGB7, YEATS2, IQCN, C17orf58, METTL3, AKT1, IRS1, TBCCD1, ZNF219, ZNF121, MC5R, SRRM3, MMP9, CRYGS, COL6A1, ZNF816,
INPP5E, COX19, MSGN1, BCL2A1, SPPL2B, TBC1D31, DANCR, LINC00312, LOC441204, SPAG4, LRRC37A16P, PATJ, DDX56, GOLGA6C, TEX46, METTL24, RBM39, IDI2, FAAP20, HOXD9, MC1R, CHRNE, ZNF12, ZFP2, STAG3L1,
RGL2, SPDYE2B, ADAM11, POM121L9P, INPP5J, KMT2B, LAMTOR5, ILF3, PDCD6, RPGR, CCT2, TERF1, LIPJ, ZNF282, TMEM229B, PCDHGB1, KLHL18, BTD, CCSER1, SF3B3, CTRL, NUBP1, ABT1, NSUN5P2, ELK3,
NTRK3, PVR, TAF5, CCNB1IP1, PRKCZ, MYCBPAP, DROSHA, GABPB1-AS1, ZNF3, SMG1, H3C11, VESTAR, SLC25A42, TMUB2, GPR137C, GRM4, CAD, DENND2B, MYT1, NBPF1, AFG3L1P, ZNF552, MICAL3, KRTAP12-2, ATXN2L,
EGFL8, SMDT1, C2orf68, HPX-2, IARS1, CROCCP2, SETDB1, INSL3, MATCAP1, MFAP1, LINC00619, DPH7, TMEM109, JMJD7-PLA2G4B, NSFP1, BCL6, ZNF496, SLN, RBM5, AS3MT, CHGB, SDHAP1, YEATS4, LOC441722, C8orf58,
DGAT1, WIPI1, SAC3D1, EFCC1, MRGPRF, PTPN18, PRAG1, AQP7, ZDHHC2, ADAMTS2, FBXW2, PHKG1, VPS16, RPL3P2, NUP107, HNRNPA2B1, FANCG, HNRNPH3, RGS11, RASSF7, ZNF559, CHAMP1, AVIL, DBIL5P, MYH3,
ORC6, PKN1, CCT7, ZNF551, MST1, FAM50B, MEPCE, L3HYPDH, ZNF304, AAAS, INTS11, MIEF1, KLRG1, SNRNP200, LINC01205, ALS2, DDX39A, CRY1, HPS4, EPM2AIP1, PRSS33, GLCCI1, THAP2, XKR6, SRRM4,
TRIM9, NMRK1, CNPPD1, ZNF132, TTI2, NXT1, RAD52, IER3IP1, SLC71A2, EP300, AKT2, SEPHS1P1, TXNRD2, TMEM218, WDR59, RETREG3, PCDHGB3, ZNF384, FHIP1A, DHRS13, CASP3, SMC3, SNRPA1, PPIP5K1, SYNGR1,
PER2, SIRAL2, CCDC148, ANKRD6, GUCA2B, PCID2, RFC3, LINC00304, COL7A1, ZIC1, SLC6A7, MBL1P, TEFM, PILRB, COG7, PCBP4, INO80C, NUP160, ZNF493, UBR4, SHPRH, SULT1A4, ZFYVE28, IFT38, GTF3C2,
ZNF17, POLH, ATL2, COQ6, EOMES, COX10, SHCBP1, PTCHD1, TOP3A, CCDC117, DRG1, LSM2, KHK, HDAC6, CGN, AREL1, CCL27, CBY3, GTF2A1, RALGDS, HOMER3, PROSER1, TMEM120B, LOC729317, UAP1,
SFI1, HEXIM2, UCKL1, LCN8, TBC1D22B, SHF, LYSMD3, SLC9A5, AGAP4, TBC1D20, CBLB, CA8, TTF1, LINC01560, EEF2K, RBM10, GYS1, USP19, ZNF618, MRNIP, PHKA2, BRICD5, CD28, EYA3, PPARGC1B,
ATP6V1G2, HILPDA, NPIPB5, UNC79, INIP, TTBK1, MSI2, NFYC-AS1, LOC283588, MRPS31, USP21, SNRPB, EIF2B4, POLQ, GBGT1, LOC157562, MLXIPL, ZNF840P, HNRNPA1P12, ANP32A-IT1, ENO2, HGFAC, RRN3P3, SLC16A13, SLC10A5,
LOC100288893, CRK, RPL3, ZNF77, MED25, SNAPC4, TARDBP, FKBP3, CYB5A, YRDC, RPL22, CELF1, BAG3, PARD6A, MFSD2B, ZIC2, LHFPL6, DHX16, ECI1, SLC22A14, NUDT16L1, FAM13A-AS1, NCOA6, PCBP3, LRRC37A4P,
B4GALT4, OR2V2, DNAH10, EIF2B1, COG2, MED24, PRDM10, NUP210, LRFN4, ELOVL3, LCOR, AKAP8L, ADAMTS16, MAPT-AS1, GARRE1, FAM106A, PROCA1, SMCHD1, C1orf74, RFC4, FLCN, TSPAN4, SETD5, BMS1P20, HS3ST1,
TOE1, TNFRSF6B, MAML1, PI4KB, CEP192, YIPF7, FNDC5, NUPR2, ZNF706, ZBED8L, OTOP3, HDHD3, LOC100131471, ZFP91, SCAF8, SLC1A6, PRPSAP2, FZD10-AS1, SSTR5, B4GALT1, MIR124-1HG, MED17, LZTS3, SYNE1, METTL13,
COA1, QRICH1, UBN1, KIF2C, TCF4, ICE2, ARID3B, AMY2A, JARID2, SNHG29, CNTN6, FUT2, TRA2B, EPHA1, PCDHGB6, TAS2R10, ZNF160, TLR9, OSBPL2, ZBTB40, C11orf52, RBBP4, AKR7A2P1, THAP7-AS1, C3orf18,
CUL4A, HP1BP3, GUSBP3, CKMT1A, ZNF222, INO80, RRN3P1, TAS2R13, CEP170, LOC731157, RPIA, COQ8A, DTYMK, SNORA70, HARS2, PPA1, LYG1, TEKT3, TMEM81, FBXO27, RPL13P5, LOC391322, LINC02210, ZNF700, HEXD,
LOC100129917, SNRK, PRH1, CDAN1, UBTF, POLDIP3, CNNM3, LPCAT3, C5orf46, COMMD5, PCNA, MLH3, PRPF38A, KCNJ12, TMCC1, DLST, NPIPB8, WDCP, ZSCAN22, CLUH, PISD, CDON, PSPN, RPUSD3, PPP6R2,
PLK1, NUP85, TENT4A, NANOGP1, RHOD, DNAJB12, SLC26A6, PRIM1, PHACTR4, USP47, FAM226A, IL11, FADS6, ANKRD18B, OGT, BBC3, COL11A2, ANKRA2, TRMT61B, AMT, WTIP, GABARAPL2, C2orf42, ZNF655, DGCR5,
CATSPER2P1, RBCK1, SLC25A4, PKD1, PIGZ, RIC3, HINFP, NCAPD3, ZNF544, VSIG8, PIP5K1B, SFXN4, OR13J1, H2BW4P, MPP4, DDX21, SINHCAF, PCOLCE, RUMY4, GDPD3, SLC24A5, KRTAP10-3, NAIP, LEAP2, MTERF4,
PLXNB2, EIF2B5, PARL, WAPL, IL15, XRCC1, PHRF1, CRYZL1, RLF, STK11IP, SH3BP1, HNRNPM, CNOT3, RIPK3, AP1G2, OBSL1, LRWD1, EIF2S3, GALNT12, TLE5, ZFYVE26, GPR171, IRF2BP1, MAP3K9, XKR7,
RPL7, FIMP1, CARMIL3, TAS2R5, MAN2C1, MCMBP, NUP188, LOC100288315, TMCO2, SLC25A44, EN2, RGN, LENG8, MORC3, EXPH5, AGO4, KIAA0087, NHERF1, LOC171391, GRAMD1A, ZC3H4, OVCA2, EIF3E, HCCAT5, GCN1,
PCSK9, HNRNPH1, ANAPC16, ZNF250, LOC440180, VPS35L, EDRF1, HDAC3, KRTAP4-4, LRRC37A3, FEM1A, ZNF609, POLG, ZNF738, POM121L8P, PIP4P2, NAE1, SRSF6, MAGI1, RPS6KA4, RPL15, GP6, ZNF827, SNHG17, ZNF696,
LACTBL1, VPS29, RAB26, KIF1B, ZNF440, RALGAPA1, PIP5KL1, PRMT1, REL, NR2F2-AS1, CUZD1, PDIA2, LAGE3P1, SMG1P1, RRP15, CTAGE10P, DELE1, KAT5, UPK3B, ZNF432, WDR11, SMARCD2, NT5C1A, PAN3, ARID2,
KLHL34, ARSJ, RGPD1, ABCC8, MAP3K21, TINF2, MTCL2, ZNF345, ZHX3, IRF6, HAUS5, MYO15A, PC, BEND3, LRCH3, FPR2, RBM4B, UBE2J2, RDH13, ZKSCAN5, ZNF266, LINC00473, KAZN, PDRG1, TSEN2,
TAF1C, LOC439933, LOC100128288, KBTBD7, TUBGCP6, ANP32AP1, SIPA1L3, GOLGA2P10, LOC100131510, FAM131C, ANKMY1, ZNF761, MYO1C, DUS1L, EXOSC10, TMEM51, GTF3C5, PARD6B, SELENOS, ZRANB1, PDCD2L, ERCC3, TRAPPC8, SS18L1, KRTAP21-2,
TMED4, C14orf132, METTL23, PLPP6, AMY1B, PPAN-P2RY11, SEMA3G, LINC00921, SPOCD1, PANX2, ZNF251, CNOT10, CDIPT, TTC31, CYP1A2, PPP1R17, RAD51AP2, CHD8, FOXD3, SOX4, CD40, SCNM1, PUS3, SPAM1, NRK,
TMEM163, KHDC4, KHDRBS1, ZNF287, OR10K1, TRNAU1AP, MINDY2, CMTM7, ZNF506, NEIL1, POLR2B, POLR3F, SRSF3, TRIM4, ZNF589, PDK2, MRPL39, SELENOO, BAZ2B, SDF4, LINS1, CENATAC, SRRT, FZD7, ZFTRAF1,
C15orf61, PPM1H, CCNG2, ALOX5, CIC, SZT2, RPRD1B, BANP, ANKRD23, LAMC2, UBA2, CDC42SE1, ZNF789, PHIP, CCDC85C, MYNN, USP32P2, LHFPL4, RBP5, SULT1A3, EML3, MACROH2A1, POLR3E, RBM25, RPL23AP32,
FBXO17, ACY1, NFATC2IP, LOC441124, GRB7, PLGLB1, GRIA4, IFNE, GPRIN3, LSM6, SMYD4, NCK2, TTC17, CD70, CHKB, ZNF281, RYR1, OSGEP, NYNRIN, BAZ2A, ATP7B, SPDYE5, TDP2, RFWD3, PIWIL4,
VCAN, GRM1, CCDC93, SPSB2, BEND3P3, PDS5A, F9, BGLAP, KMT5C, CAPN7, LOC728100, MOSPD3, CBFA2T3, TNRC18, HNRNPD, VPS26A, CPVL, SH3GL2, TMEM74, ZNF578, RAB28, KANSL1, NBPF15, ZNG1A, ZNF564,
EIF2S2, SNHG10, POU2F1, HNRNPDL, CNNM4, DCAF8, EWSR1, TCEAL6, ZNF57, COX20, GPT, ARMC8, ANKRD36B, HNRNPU, CENPC, P2RX4, METAP2, SULT1A1, GGA1, HERPUD2, CREBZF, PPT2, E2F4, PARP16, IBTK,
INHA, CGRRF1, SFXN3, MSX2P1, NPIPB4, PMS2P9, DAZAP1, ZNF543, WDR83, CC2D1A, TCEA2, RPL26, CDK5RAP3, SF3A1, TMEM198B, SNRNP35, RNF112, SETD1B, TBC1D9, PIDD1, METTL27, PPM1B, ZNF398, VLDLR-AS1, ST18,
VHRT, XPO1, CACNA1A, LOC284926, HSPB7, POLR1H, UBE3B, JTB, PHTF1, KLF11, SEZ6, SF3B1, ZNF491, TOR2A, GSDMB, SCUBE2, GRIN2C, LOC100133920, C4BPB, CA4, SRD5A2, SYT14, ZNF302, TP53TG3, SLAMF8,
RIC1, PDXDC1, SERPINB10, KLF13, PCGF3, TBC1D3, STK10, C1orf162, RNF115, MROH8, PPP2R2D, TCP10L, GEMIN2, TMEM177, FADD, RPL14, SALL2, MKNK1, MCF2L, DDX27, RNF207, TSC2, SLC22A5, KLHL24, HPCAL1,
DDB2, MAGOH, RRAGD, GNG13, NRXN2, ILKAP, PCDHA1, ANKZF1, FAM53C, ZP2, FLT3, RBBP6, TPRKB, LOXL2, DHX9, CTDSP2, IFT46, ELMO2, P2RY11, USP3, NSD1, NANOG, PLEKHM1, PPFIA4, SPEN,
ZXDC, HCG27, PLK4, C1orf220, METTL25B, RPS3A, ARFGAP3, BRME1, UTP18, SPTBN4, IGBP1, MGC27382, ERAL1, MTPAP, PGLYRP2, CLUHP3, LINC00526, VDAC3, PKN2, TEPSIN, ZNF418, DNMT3B, INPP5B, EIF3LP3, ZNF767P,
CNEP1R1, COL13A1, DYNAP, CWC22, ZNF500, ZFAS1, FRMD6, TIMM23, ZNF875, SMCP, PPP2R5B, ERCC4, DGKG, REC8, KRTAP5-11, SUGP1, RIT2, RBFA, NT5DC2, PRPF31, GUSB, SH3BP5, PKD1P1, GLI1, CARD17P,
EPS8L2, CRHR1, RPL8, COL22A1, SON, KCTD11, URB2, TTTY6B, TRABD2B, FANCC, SASS6, NUP98, LOC100130700, TRIB3, SCAND3, SLC2A14, LOC730153, NFIX, WDR6, WDR73, ASPSCR1, PARGP1, IL17RC, NT5C, APRG1,
H3Y1, LYSET, ULK2, KIAA1586, IL16, SMPD4, PDE6D, SRFBP1, LGALS13, FANCE, LOC649294, ANKRD10, KCND2, LSM5, RBM12, ECRG4, COQ3, RPS4X, PRIMPOL, GNRH1, GLCE, PRKRIP1, CFAP298, HFM1, LGALS12,
ZNF514, BTBD7, JMJD7, SNHG8, GPR180, S100PBP, INSR, LOC100133299, TSC22D3, SLAMF1, CLCN2, CBX7, LOC151174, POLR2H, SYNE4, ZNF525, CDH22, DGKE, ACSF2, THAP11, TFAP2E, BPTF, PCDHGB8P, CERS5, ZNF137P,
TLCD3B, UHRF2, POLD2, LOC729887, ANPEP, THOC5, LRRC75B, SLC25A38, MCM8, EBF1, SQSTM1, SIRT4, SMIM20, RDM1, ZNF880, ZNF28, RPS5, TLX3, MED23, PCDHGA2, ARHGEF19, NAB1, RACK1, GTPBP1, PCDHA5,
PPWD1, ZBTB49, DONSON, CCNI, TRIM28, KRTAP5-3, MRPS5, NUP35, NBPF11, KATNBL1, SRSF1, CCDC61, RPL21P44, CEP76, TNK1, LOC728175, SYT9, RPS6KL1, TMEM178A, PCDHGA11, GPLD1, CYC1, MREG, SVIL, CTDSPL,
PWP1, GABRR3, IDI1, UNC80, KRIT1, CCT4, MARK3, GON4L, PURB, TDRD6, SIRT7, IFRD2, CYB5R4, SLC41A3, SENP7, MTCL1, MTHFD1L, QTRT1, CAMK4, ATG2A, ZNF528, ESCO1, TBC1D16, RNF152, MKNK2,
RAF1, UTP6, CCNQP1, TXN2, CLEC18B, CHD7, GNRHR2, EZH1, FRAT1, SUPT7L, AFG2B, SPDYE1, KLHL3, SNHG12, METTL17, CNOT6, SMARCC2, DDX17, ZNF823, CD14, CASP8AP2, CLCNKB, BCAR1, ICA1L, GFOD2,
RFESD, LPCAT4, PFKM, SLIRP-OT1, ZNF835, FBXL12, PCDHGB4, MINAR1, CORO2A, DXO, PRR20A, WDR90, ZNF709, ZNF154, CROCC, YY2, TRARG1, ZNF335, LOC646127, MARCHF8, TMEM145, TGM1, SLTM, STRC, PUDP,
MNMIP1, KRABD2, E2F6, CLIP1, H4C14, ITFG2, PLCG1, WHAMMP3, NUP133, ERCC6L2-AS1, PRSS27, ARID4B, ZSCAN26, CPN2, ARNT, USP28, ZBTB38, PTCH2, DDX39B, PRSS55, FBXO5, DNMT1, REPS1, NACA, PHC3,
UNKL, SPSB3, ZIC4, ZBED8, QSOX2, LINC02078, ZNF256, DCAF1, SRGAP2, MTO1, PMS1, RHBG, H2BC18, RSAD1, ADCK5, ZNF630, ZNF681, ZP3, LOC100129138, ARAF, ZNF547, ZNF446, COQ8B, CCS, HACD1,
NSMAF, SCNN1D, ABHD16A, FPGS, PLEKHH3, TMEM253, DGCR8, NKX2-1, SEMA6C, MEX3B, ELP4, LSMEM1, ST6GALNAC4, LAS1L, EEF1AKMT2, ABTB1, MORC2-AS1, TUB, CSNK2A3, SLAIN2, CLDN9, CKMT1B, PDCD7, PNISR, KPTN,
CBLL1, NR1D2, KCNJ11, THAP12, ZMYM1, AURKC, SPPL2A, CASP2, PAIP2, TRIM47, AIP, MON2, KCNK1, PLK5, ACTL6B, RMND5A, COG4, COL5A1, ZSWIM1, ZSWIM5, ACAD9, ST7, PSMB11, GSTA4, SPINK6,
MYO5C, RBM7, H2AC16, L1TD1, ZNF721, ACD, RIOK2, LINC01011, RABL6, EIF3A, ZNF346, ZNF576, BDH1, ZNF416, UNC45A, RAD9A, TRIM72, USP22, SLC9A1, MMS19, RHOF, DHX38, TSNARE1, ACAD8, PGAM2,
TTC21B, CARD16, HSD17B1, SF1, SETD2, MTA1, FTSJ1, MBTPS1, PCBP1, NEU1, OR5A2, WDR33, NRF1, ZBED4, E4F1, TRIM50, LINC01530, RAB24, TRMT2A, DUSP4, PRPF8, ZAR1L, ZNF322P1, ZNF324, SRCIN1,
FBXW12, ZNF813, LETM2, PCDHA11, GATAD2B, DNAJC30, DNAJC3-DT, NEMP1, KLHL28, ORAI3, TRAF2, PREB, TSC1, ZNF529, PRPF3, NGDN, DPF3, INO80D, SUZ12, ZNF844, MSANTD2, EIF4H, TAFAZZIN, FASTKD1, LOC643630,
NRIP2, CREBBP, CNKSR1, SHLD1, HMCES, FAM241B, ZBTB48, TMEM39A, FAM193A, RAD21, TOPORS, KRT18, CAMSAP1, ADAM17, FOXJ2, POPDC2, C2orf15, KCNK3, C1orf35, NUP205, PRSS3, SMC5, SFPQ, KCTD5, SLC71A3P,
KBTBD4, MCM3AP-AS1, PIWIL2, TM4SF1, NEUROD1, AKAP1, LOC100288798, POLA2, DESI2, ZNF519, PURA, FANCA, UQCRC2, ASB3, PAX2, DDX19B, ANAPC10, HDDC2, MMP24, EPB41, TLL1, RBM8A, LOC441728, CHST5, SKOR1,
BTN2A1, DHPS, DCPS, HNRNPUL1, ABHD14B, BTBD3, ITPRIPL1, RPL21, DCLRE1C, EPB41L5, CECR2, SLC13A2, TLCD3A, IL7, SETD6, KDM6A, P3H3, MBD6, SETD1A, PORCN, PRRT2, MANBA, TRMT1L, SNHG1, SEC22B,
TPCN2, GLS2, HSD11B2, LOC100289230, TAS2R20, SGF29, LOC100132147, LOC100240734, EPC2, SYCP2, FGF9, ZNF793, PILRA, FMNL3, RNF216, GOLGA8A, ZNF468, IRF1, WTAP, CADPS2, BMS1P1, PPRC1, TFAP2A, USP36, GNPDA2,
RBM4, FGF5, CHRD, MCM3AP, ZNF175, DISP2, PAX5, PVRIG, TOP2B, SLC25A17, ZNF248, TSPAN11, RNF111, HKDC1, MEN1, ELMO3, CACNB4, ZFX, GLB1L3, NOL11, ZNF536, MYL4, ARHGAP9, NCOA5, COLEC11,
PER3, RCHY1, ZNF556, TRIM62, PPCDC, MTRF1, KRI1, BLTP3A, CEP250, TMEM259, ZFC3H1, ROR1, LINC01089, LOC284837, OSBP2, SNIP1, C10orf62, FUT1, MIGA2, ACKR1, PDSS2, MACROH2A2, AUP1, RBM41, MIOS,
METTL25, PLAGL2, PIK3R3, CCDC88B, GGT6, ULK3, SCRIB, MYO18A, LOC646938, LOC643201, SYF2, CCDC22, TM9SF2, CHD4, SLC26A10P, SMAD4, NUP42, PCDHGC4, ZNF234, PKLR, ATG4D, ANAPC2, GTPBP2, NOD2, MAP3K3,
RNF34, RPL13AP20, NR6A1, ANP32E, LRRC37BP1, ZNF394, PAG1, MAPK15, RRH, GALNT5, KIF25, VNN2, PRPF38B, TRAK1, ZC3H18, H4C3, ILF3-DT, TRDMT1, RFXAP, ALG10B, ANKRD28, LOC346329, SNHG7, PRSS22, ZBTB8A,
LY6G5B, ZNF408, ABLIM1, RBM26, ETV1, KCNK9, SAPCD1, ZNF678, IFT140, FCSK, SENP1, CLK2P1, PKNOX1, MTSS1, MAPK7, PTEN, IKBKB, PHC1, TAS2R45, PRRC2C, ZNF586, ATP5F1B, TIGD3, TPRA1, PRR15L,
GABPB1-IT1, SPATA7, DUSP12, LOC100131289, GABRA6, BTG1, SSH3, ZNF354C, FNBP4, USP45, POLB, TRIM52, IGDCC3, EDEM3, MTHFS, NXPH3, CSTF1, MED12, HSD17B13, TENT4B, ZNF426, PTPRR, GPATCH8, NCAPH2, TRAF3IP2-AS1,
TMEM138, C2CD3, NTM, NCOR1P1, SCGN, PCBP2, BRD1, ZNF501, L2HGDH, PLEKHG5, SLC25A43, GALNT13, STPG4, ETV2, TXNDC11, PRORSD1P, LOC100131943, ARSG, FLJ20712, GTF2F1, EVA1C, NR3C1, LUC7L3, DIPK2A, SLC1A3,
FRS3, MACO1, PDXDC2P-NPIPB14P, TBCK, MBTD1, POMGNT2, SPNS1, CWC25, BCL9L, REV1, ZNF749, ZDHHC11, SART3, ELAVL3, EDC3, CDK8, MORF4, TSPAN9, OXCT2, LINC01556, SLC19A2, ZNF660, INTS10, USP4, ZNF44,
PDCD2, KCTD14, TUBB4A, YTHDC1, SEBOX, CCNL2, EMC9, LAMA5, RELN, POU5F2, LINC00999, KCNC1, ZNF454, CADM3, MRPL53, SMG1P7, CHDH, PPP4R1, GPAT4, DHX15, DDX55, CCDC138, ZNF135, IDUA, RPL24,
FASN, SPTB, SLC37A1, PCP2, CBLN1, TMEM116, SNRNP48, BRAT1, NOL12, SPDYE2, CICP22, BBS10, TRIM39, AGFG2, USP27X-DT, TIMELESS, LMBR1L, ALG6, ZNF770, FGL2, FBXL22, C1orf56, EPC1, STARD9, ZNF524,
NUDCD1, SDHB, SRPK1, ZNF337, TRIM74, DCP1B, TEX261, PURG, ASH1L-AS1, PTCH1, H3-3B, TULP3, EEF1G, ELF2, SLC35F4, RPL17P50, DEK, STXBP5L, H4C1, DIP2C, WDR18, LOC202181, MAP3K12, CKS1BP6, RPS7,
SSU72, PGC, EEF1D, PUS7L, AATF, XIST, SRSF10, RBFOX3, THOC2, SAV1, LINC00623, HNRNPA1P60, SNRPE, ZNF627, LOC730268, ZNF292, IPO9, MAK16, SPRR3, NFKBID, SLC2A8, POLR2K, NAAA, PTF1A, ARHGEF33,
SECISBP2, ZNF439, AKAP12, NPEPL1, FLRT3, CCDC144A, IRF2BP2, TMEM11, CYGB, ZBTB14, RPS8, NHLH2, ZNF143, DCUN1D2, GID8, ZBTB34, ZSCAN25, FOXD4, MAGIX, KAT7, GJB5, STEAP3, TSPO2, TIA1, SEC23B,
GLE1, PDK1, FCHO2, ZNF600, KANSL2, ATAD5, ATP5F1A, MALT1, ODF2, GNB5, OTULIN, CHTF18, BTF3P11, PDSS1, C10orf95, TMEM105, TONSL, APPL1, KRT18P65, RNF146, SARM1, GIN1, ARMS2, PLCL2, RPL13AP5,
ZNF830, PGM2, RBM38, NPDC1, MNS1, ZBTB18, ZNF442, HECTD4, CHMP5, ZNF429, TUBA3C, RAB37, CRTC2, MEX3A, DPY19L1P1, DKFZP586I1420, PRR14, CNPY4, ARHGEF40, NADK, ZIC3, MIR4453HG, MED13L, MITD1, YTHDF1,
APBB1, AMER3, CCT3, SSH1, ZKSCAN4, SLC26A2, MPZL3, GOLGA4, PALB2, DDX47, POLD1, KCND3, PIGU, GPSM1, SRSF7, RINT1, RASGEF1C, PLA2G2C, RNF103, MKRN2, RRP8, CHAF1B, EIF3L, NHEJ1, XYLB,
DTX3, MYEF2, RPS3, MICAL2, DOK4, VPS72, GNPNAT1, DDX31, SYCP3, USP44, SNX15, MRI1, USP27X, SCLY, MMADHC, TMEM61, JADE1, LHX1, SCRN2, KCNAB3, CXXC1, CCDC57, DNAJC17, ZAP70, RPS6KB2,
LMBRD1, KIAA1614, TCAIM, GALNT7, FEM1C, FAAP100, HECTD1, PRRC1, HDHD5, MRPL45, PDLIM2, MAPK12, INTS8, COIL, ABCD2, CCDC183, ZSCAN32, AP4B1, FAM153B, AXIN2, TLCD4, SPART, PPIEL, ABCB9, DDIT4,
RBM27, RNF40, FAM184A, FABP7, MAGEF1, KANSL1L, TTI1, CRTC3, RALGAPB, EPCIP-AS1, CATSPERQ, ITGB1BP2, SCLT1, WASH2P, CRTAM, HMCN2, BCL7A, NFKB1, MLXIP, CEL, RHOT2, GMEB1, PLEKHG6, WRNIP1, MAP3K4,
LIN7A, VPS45, RPS21, PLA2R1, PRPF6, CYP20A1, AMH, HTR5A, CSGALNACT2, GRIN3B, NSUN2, BICRAL, TMEM240, PRECSIT, TMEM63C, PHF2, GALNT18, SRSF11, TMSB15B, GATD1, CYP26B1, GIGYF1, RSL1D1, KLC2, HNRNPA1P35

Set: VIIB
